GO term: mitotic sister chromatid segregation
Species: Homo sapiens
Database: Gene Ontology annotations
Description: The cell cycle process in which replicated homologous chromosomes are organized and then physically separated and apportioned to two sets during the mitotic cell cycle. Each replicated chromosome, composed of two sister chromatids, aligns at the cell equator, paired with its homologous partner. One homolog of each morphologic type goes into each of the resulting chromosome sets.
Identifier: GO:0000070
Synonyms: mitotic chromosome segregation
Parent terms: is a sister chromatid segregation; is a mitotic cell cycle process; part of mitotic nuclear division
Child terms with annotated genes: mitotic spindle elongation (11); mitotic chromosome condensation (17); mitotic chromosome movement towards spindle pole (6); mitotic metaphase chromosome alignment (62); mitotic sister chromatid separation (4); mitotic spindle assembly (50)
Aspect: biological process
Evidence codes: IBA biological aspect of ancestor; IDA direct assay; IEA electronic annotation; IMP mutant phenotype; NAS non-traceable author statement; TAS traceable author statement

Genes annotated directly (23):
- PLK1 (polo like kinase 1): involved in, IMP PMID:23455478; TAS
- ESPL1 (extra spindle pole bodies like 1, separase): involved in, IMP PMID:12672959
- NUSAP1 (nucleolar and spindle associated protein 1): acts upstream of or within, IDA PMID:12963707
- KNSTRN (kinetochore localized astrin (SPAG5) binding protein): involved in, IMP PMID:21402792; IBA
- RAN (RAN, member RAS oncogene family): involved in, IMP PMID:29040603
- CENPI (centromere protein I): involved in, IEA; IBA
- SMC4 (structural maintenance of chromosomes 4): involved in, TAS PMID:11321372
- KIF25 (kinesin family member 25): involved in, TAS PMID:9925916
- ZWINT (ZW10 interacting kinetochore protein): involved in, IDA PMID:15485811; IBA
- NDC80 (NDC80 kinetochore complex component): involved in, TAS PMID:9315664
- SKA3 (spindle and kinetochore associated complex subunit 3): involved in, IMP PMID:19289083
- INO80 (INO80 complex ATPase subunit): involved in, IMP PMID:20237820
- KNL1 (kinetochore scaffold 1): involved in, IMP PMID:19893618
- SKA2 (spindle and kinetochore associated complex subunit 2): involved in, IMP PMID:17093495; IMP PMID:19289083
- SKA1 (spindle and kinetochore associated complex subunit 1): involved in, IMP PMID:17093495; IMP PMID:19289083
- KIFC1 (kinesin family member C1): involved in, NAS PMID:8276466
- PPP1CC (protein phosphatase 1 catalytic subunit gamma): involved in, TAS
- ZNF207 (zinc finger protein 207): involved in, IMP PMID:24462186; IMP PMID:24462187
- ZW10 (zw10 kinetochore protein): involved in, IDA PMID:11146660; IBA
- SMC1A (structural maintenance of chromosomes 1A): involved in, TAS PMID:7757074
- WAPL (WAPL cohesin release factor): involved in, IMP PMID:17113138
- SPAG5 (sperm associated antigen 5): involved in, IMP PMID:21402792
- KLHL22 (kelch like family member 22): involved in, IMP PMID:23455478

Genes annotated directly: involved in, IEA (4):
KIF2A, KIF2C, NIPBL, NSL1

Genes annotated directly: involved in, IBA (5):
MIS12, TUBG1, TUBG2, KNTC1, NCAPG2

Further genes annotated to more specific terms (111):
TEX14, NCAPD3, PRC1, CHMP6, INCENP, ANKRD53, CDC23, NUF2, CHEK2, PIBF1, NUP62, NUDC, PHF13, MAP10, CHMP2B, CENPC, CCDC66, UHRF1, MAPRE1, TTN, RRS1, KPNB1, MAD1L1, CDT1, EML4,
STAG1, VPS4A, KIF23, CHMP1A, ABRAXAS1, RACGAP1, BECN1, BIRC5, KIF14, KIF4A, TTK, AAAS, NCAPG, CHMP5, H3-5, AURKB, SMC3, LSM14A, KIF18B, PSRC1, CHMP2A, MISP, CHMP4B, MAP9, KIF22,
DCTN2, SPDL1, GOLGA2, TPX2, CENPE, KIF4B, BCCIP, ARHGEF10, RHOA, CHMP1B, CHMP3, CHAMP1, DLGAP5, CLASP1, KANSL3, KATNB1, SMC2, DIS3L2, CDCA8, NCAPD2, SPICE1, STAG2, CUL3, H3Y1, WRAP73,
H3-3A, KIF18A, CHMP4BP1, PRICKLE1, CHMP4A, KIF15, CCDC61, NCAPH, AKAP8, CEP192, NCAPH2, TENT4A, H3Y2, CCNB1, CHMP4C, KANSL1, KMT5A, KIF11, CHMP7, MZT1, CENPA, RANGRF, ABRAXAS2, EML3, PINX1,
CLASP2, AURKC, SEH1L, RAB11A, AKAP8L, H3-7, FLNA, VPS4B, KIF3B, BOD1, RMDN1
